Organism: Homo sapiens
Source: Probes & Drugs

Targets (4):
- EGFR (epidermal growth factor receptor): biochemical pActivity 8.3
- ERBB2 (erb-b2 receptor tyrosine kinase 2): biochemical pActivity 8.3
- ERBB3 (erb-b2 receptor tyrosine kinase 3): biochemical pActivity 8.3
- ERBB4 (erb-b2 receptor tyrosine kinase 4): biochemical pActivity 8.3

Compound: CNX-2006
